Organism: Homo sapiens
Source: Harmonizome dataset GeneSigDB Published Gene Signatures
Set type: PubMedID
Association: gene-PubMedID associations by PubMedID of publication reporting gene signature
Measurement: association by data aggregation

Genes (52):
DMD, PLTP, RHOB, MAP2, H2AC6, AP1S1, ST6GALNAC2, CILK1, PTPRJ, SRRM2, PLK2, ENPP2, FOXD1, GAGE1, CXCL8, ZEB1, CYP1A1, LUM, NCALD, CHL1, TIMP2, CRYAB, SMG1, SORL1, MELTF,
CLP1, CST6, GAGE12I, IER3, CYP2J2, FGA, COL16A1, LDB3, TGFBI, TUBB2A, ATP2B4, HLA-F, NREP, DUSP1, BAX, STXBP1, H1-0, DDIT4, FOS, ATN1, ID3, RAB11B, PPIE, HMGCS1, PCLO,
ZNF7, CGB7

Set: 16356477-Table1
Study: PMID:16356477
Link: http://genesigdb.org/genesigdb/signaturedetail.jsp?signatureId=16356477-Table1
